Organism: Mus musculus
Source: Gene Ontology annotations
Aspect: biological process
Evidence codes: IBA biological aspect of ancestor; IEA electronic annotation; IMP mutant phenotype; ISO sequence orthology

Genes annotated directly (2):
- Cep192 (centrosomal protein 192): involved in, IEA; ISO
- Nin (ninein): acts upstream of or within, IMP PMID:15784680 | involved in, IBA

GO term: centrosome-templated microtubule nucleation
The 'de novo' formation of a microtubule, in which tubulin heterodimers form metastable oligomeric aggregates from the centrosome.
Identifier: GO:0090222
Parent terms: is a microtubule nucleation by microtubule organizing center
